Set: B-LYMPHOCYTE
Species: Homo sapiens
Database: Enrichr library TISSUES Curated 2025
Set type: genes or proteins expressed in a tissue or cell type
Resource: https://tissues.jensenlab.org/Search

Genes (11):
- CHST15 (carbohydrate sulfotransferase 15)
- E2F3 (E2F transcription factor 3)
- EPB41L2 (erythrocyte membrane protein band 4.1 like 2)
- GTF2H2 (general transcription factor IIH subunit 2)
- GTF2H4 (general transcription factor IIH subunit 4)
- IL37 (interleukin 37)
- MTF2 (metal response element binding transcription factor 2)
- NAIP (NLR family apoptosis inhibitory protein)
- RO60 (Ro60, Y RNA binding protein)
- SDCBP (syndecan binding protein)
- VPS72 (vacuolar protein sorting 72 homolog)
